Compound: TANSHINONE IIA SULFONATE
Species: Homo sapiens
Database: DGIdb

Targets (6):
- BRCA1 (BRCA1 DNA repair associated): DTC
- BLM (BLM RecQ like helicase): DTC
- VDR (vitamin D receptor): DTC
- POLK (DNA polymerase kappa): DTC
- CYP3A4 (cytochrome P450 family 3 subfamily A member 4): DTC
- HSD17B10 (hydroxysteroid 17-beta dehydrogenase 10): DTC
